Organism: Mus musculus
Source: miEAA, miRBase Family precursor

microRNAs (3):
- mmu-mir-26a-1
- mmu-mir-26b
- mmu-mir-26a-2

microRNA set: mir-26
